Organism: Drosophila melanogaster
Source: FlyEnrichr library GO Biological Process GeneRIF
Set type: genes linked to the term through PubMed papers that mention both

Genes (23):
nmo CSN1b Apc gcl pk tor Cul3 hh Desat1 ci hpo N POSH cic Egfr Graf Axn Rab2 eff Fbxl4 arm Abl Akap200

Gene set: membrane protein proteolysis (GO:0033619)
